Organism: Homo sapiens
Source: Enrichr library Transcription Factor PPIs
Set type: proteins that physically interact with the named protein or belong to its complex

Genes (17):
- CSNK2A2 (casein kinase 2 alpha 2)
- ATM (ATM serine/threonine kinase)
- SMARCE1 (SWI/SNF related BAF chromatin remodeling complex subunit E1)
- ARID1A (AT-rich interaction domain 1A)
- FLI1 (Fli-1 proto-oncogene, ETS transcription factor)
- RPS27A (ribosomal protein S27a)
- SMARCC1 (SWI/SNF related BAF chromatin remodeling complex subunit C1)
- PRKACA (protein kinase cAMP-activated catalytic subunit alpha)
- HDAC6 (histone deacetylase 6)
- SMARCA4 (SWI/SNF related BAF chromatin remodeling complex subunit ATPase 4)
- CSNK2A1 (casein kinase 2 alpha 1)
- CREBBP (CREB binding lysine acetyltransferase)
- SMARCB1 (SWI/SNF related BAF chromatin remodeling complex subunit B1)
- SMARCC2 (SWI/SNF related BAF chromatin remodeling complex subunit C2)
- SIN3A (SIN3 transcription regulator family member A)
- SMARCD1 (SWI/SNF related BAF chromatin remodeling complex subunit D1)
- HDAC1 (histone deacetylase 1)

Gene set: KLF1
